# head development

Organism: Xenopus tropicalis
Source: Gene Ontology annotations
Aspect: biological process
Evidence codes: IEA electronic annotation; IMP mutant phenotype; ISS sequence or structural similarity

The biological process whose specific outcome is the progression of a head from an initial condition to its mature state. The head is the anterior-most division of the body.

Genes annotated directly (6):
- ccdc32 (coiled-coil domain containing 32): acts upstream of or within, IEA
- flrt3 (fibronectin leucine rich transmembrane protein 3): acts upstream of or within, ISS
- id3 (inhibitor of DNA binding 3, HLH protein): acts upstream of or within, IMP PMID:14745953
- pnhd (pinhead): acts upstream of or within, IMP PMID:14745953
- pwwp2a (PWWP domain containing 2A): acts upstream of or within, IEA
- pwwp2b (PWWP domain containing 2B): acts upstream of or within, IEA

Further genes annotated to more specific terms (98):
aatk, agtpbp1, akna, amigo1, amigo2, amigo3, ankrd11, atxn1l, btbd3, cdk5r1, cdk5r2, cep120, chl1, clp1, cntn1, cntn2, cntn4, cntn5, ctnna2, cxcr4, dct, dlg5, draxin, emx1, emx1l,
emx2, foxb1, foxd1, git1, git2, hes7, hesx1, hspg2, irx1, irx2, irx3, irx4, irx5, kdm7a, l1cam, lhx6, lhx8, LOC100498128, lrp6, magoh, mast1, meis1, meis2, mettl14, mkx,
ndnf, neurog2, nfasc, nipbl, nr6a1, nrcam, nrg1, nyap2, otx1, pals1, pax6, pax6l, pbx2, pbx3, plxna4, pou3f1, pou3f2, pou3f3, pou3f4, prdm13, rab3gap1, rtn3, rtn4, sall1, sall3,
sall4, sdk2, sez6l, sez6l2, shroom2, six3, skida1, sox1, sox11, sox12, sox14, sox15, sox2, sox21, sox3, sox4, tacc1, tacc2, tacc3, tbr1, tmx2, vax1, znf335

Identifier: GO:0060322
Parent terms: is a animal gross anatomical part developmental process
Child terms with annotated genes: brain development (95); head morphogenesis (3); face development (1)
